Organism: Drosophila melanogaster
Source: Gene Ontology annotations
Aspect: biological process
Evidence codes: TAS traceable author statement

Genes annotated directly (1):
- w (white): involved in, TAS PMID:9584101

Further genes annotated to more specific terms (29):
- alpha-Man-IIa (alpha-Mannosidase class II a)
- alpha-Man-IIb (alpha-Mannosidase class II b)
- cd (cardinal)
- cl (clot)
- cn (cinnabar)
- Cnx99A (Calnexin 99A)
- Culd (CUB and LDLa domain)
- DhpD (Dihydropterin deaminase)
- EMC3 (ER membrane protein complex subunit 3)
- fdl (fused lobes)
- g (garnet)
- Hexo1 (Hexosaminidase 1)
- Hn (Henna)
- ninaA (neither inactivation nor afterpotential A)
- ninaB (neither inactivation nor afterpotential B)
- ninaD (neither inactivation nor afterpotential D)
- ninaG (ninaG)
- or (orange)
- p (pink)
- PAPLA1 (Phosphatidic Acid Phospholipase A1)
- pinta (prolonged depolarization afterpotential (PDA) is not apparent)
- pr (purple)
- rb (ruby)
- rdhB (retinol dehydrogenase B)
- roh (reduction of Rh1)
- santa-maria (scavenger receptor acting in neural tissue and majority of rhodopsin is absent)
- se (sepia)
- v (vermilion)
- Xport-A (exit protein of rhodopsin and TRP A)

GO term: eye pigment metabolic process
The chemical reactions and pathways involving eye pigments, any general or particular coloring matter in living organisms, found or utilized in the eye.
Identifier: GO:0042441
Synonyms: eye pigment metabolism
Parent terms: is a pigment metabolic process involved in developmental pigmentation; part of eye pigmentation
Child terms with annotated genes: eye pigment biosynthetic process (27); ommochrome metabolic process (3); rhodopsin metabolic process (17)
